GO term: pyruvate metabolic process
Species: Candidozyma auris
Database: Gene Ontology annotations
Description: The chemical reactions and pathways involving pyruvate, 2-oxopropanoate.
Identifier: GO:0006090
Synonyms: pyruvate metabolism
Parent terms: is a monocarboxylic acid metabolic process
Child terms with annotated genes: glycolytic process (15); pyruvate biosynthetic process (1)
Aspect: biological process
Evidence codes: IEA electronic annotation

Genes annotated directly (3):
- B9J08_004737: acts upstream of or within, IEA
- CJI97_004715: acts upstream of or within, IEA
- B9J08_005201: acts upstream of or within, IEA

Further genes annotated to more specific terms (15):
- B9J08_001875
- CJI97_003705
- B9J08_002350
- B9J08_003728
- CJI97_000809
- CJI97_004371
- CJI97_003857
- CJI97_005321
- B9J08_003371
- CJI97_000275
- CJI97_005012
- CJI97_002521
- B9J08_003632
- CJI97_003446
- CJI97_004438
